DNA-methyltransferase activity
Xenopus laevis, Gene Ontology annotations

Catalysis of the transfer of a methyl group to a DNA molecule.

Identifier: GO:0009008
Synonyms: deoxyribonucleate methylase activity; deoxyribonucleate methyltransferase activity; deoxyribonucleic acid methylase activity; deoxyribonucleic acid methyltransferase activity; DNA methyltransferase activity; DNA transmethylase activity
Parent terms: is a methyltransferase activity; is a catalytic activity, acting on DNA
Child terms with annotated genes: DNA (cytosine-5-)-methyltransferase activity (4)
Aspect: molecular function
Evidence codes: IDA direct assay; IEA electronic annotation; IMP mutant phenotype

Genes annotated directly (2):
- dnmt1.L (DNA methyltransferase 1 L homeolog): enables, IDA PMID:26774338; IDA PMID:9010768; IEA
- dnmt1.S (DNA methyltransferase 1 S homeolog): enables, IMP PMID:11296229; IEA

Further genes annotated to more specific terms (2):
dnmt3a.S, trdmt1.L
